Organism: Mus musculus
Source: miEAA, NPInter mature

microRNAs (1):
- mmu-miR-139-5p

microRNA set: NONMMUG030556
